Organism: Homo sapiens
Source: Harmonizome dataset CCLE Cell Line Gene Mutation Profiles
Set type: cell line
Association: gene-cell line associations by mutation of gene in cell line
Measurement: gene mutation by hybrid capture sequencing

Genes (79):
ACACA, ADAM28, ADCK2, ADGRG4, AFF4, AKAP12, ALDH7A1, ARHGAP26, ARID1A, BCR, CDH2, CEP43, CHL1, CLTCL1, COQ8A, CREB3L2, CREBBP, EIF2AK2, ERCC3, ETV1, FANCF, FGFR3, FLI1, FN1, GRIA3,
GUCY2C, HNF1A, IDH2, ILK, ING1, ISG15, ITPR2, LMTK1, MAML3, MAP3K14, MAP3K2, MAP4K5, MAPKAPK3, MAPKBP1, MED13L, MLKL, MLLT3, MLLT6, MN1, MRE11, MTCL1, MUSK, NCAM1, NCOA2, NLRP3,
NPR1, NR1H2, NUP214, PAX3, PIK3C2G, PKHD1, PPP3R1, PRKDC, PTPN1, RAG1, RBPJ, RECQL4, ROS1, RPS6KA5, RPS6KL1, STK31, SUFU, TAF1L, TEC, TET2, TGFB2, TLK1, TLR3, TNFRSF11B, TP53,
TRPS1, TTN, TYK2, VEGFC

Set: SW1088
